Organism: Homo sapiens
Source: miEAA, miRWalk GO mature

microRNAs (7):
hsa-miR-186-5p hsa-miR-197-3p hsa-miR-335-5p hsa-miR-340-5p hsa-miR-3615 hsa-miR-377-3p hsa-miR-378a-3p

microRNA set: GO0001895 retina homeostasis
